# Aminoaciduria

Organism: Homo sapiens
Source: Enrichr library Rare Diseases AutoRIF Gene Lists
Set type: genes associated with a disease
Resource: https://amp.pharm.mssm.edu/geneshot/

Genes (115):
- CIT (citron rho-interacting serine/threonine kinase)
- DBP (D-box binding PAR bZIP transcription factor)
- PTS (6-pyruvoyltetrahydropterin synthase)
- SLC6A19 (solute carrier family 6 member 19)
- CCL5 (C-C motif chemokine ligand 5)
- SLC17A2 (solute carrier family 17 member 2)
- CXCL10 (C-X-C motif chemokine ligand 10)
- SLC1A1 (solute carrier family 1 member 1)
- EGFR (epidermal growth factor receptor)
- BOLL (boule RNA binding protein)
- TLR9 (toll like receptor 9)
- INPP5B (inositol polyphosphate-5-phosphatase B)
- PAH (phenylalanine hydroxylase)
- SLC17A3 (solute carrier family 17 member 3)
- HNF4A (hepatocyte nuclear factor 4 alpha)
- BAX (BCL2 associated X, apoptosis regulator)
- IRF7 (interferon regulatory factor 7)
- TYR (tyrosinase)
- EIF2AK4 (eukaryotic translation initiation factor 2 alpha kinase 4)
- CLCN3 (Cl-/H+ antiporter 3)
- EHHADH (enoyl-CoA hydratase and 3-hydroxyacyl CoA dehydrogenase)
- CYP27B1 (cytochrome P450 family 27 subfamily B member 1)
- MAK (male germ cell associated kinase)
- REN (renin)
- ATF4 (activating transcription factor 4)
- ABO (ABO, alpha 1-3-N-acetylgalactosaminyltransferase and alpha 1-3-galactosyltransferase)
- IFNB1 (interferon beta 1)
- AQP1 (aquaporin 1 (Colton blood group))
- ADORA1 (adenosine A1 receptor)
- FGF23 (fibroblast growth factor 23)
- VDR (vitamin D receptor)
- CASP8 (caspase 8)
- CLC (Charcot-Leyden crystal galectin)
- BCR (BCR activator of RhoGEF and GTPase)
- CXCL9 (C-X-C motif chemokine ligand 9)
- CLTRN (collectrin, amino acid transport regulator)
- CXCL8 (C-X-C motif chemokine ligand 8)
- PKD2 (polycystin 2, transient receptor potential cation channel)
- DAO (D-amino acid oxidase)
- SNAPIN (SNAP associated protein)
- SLC34A3 (solute carrier family 34 member 3)
- AASS (aminoadipate-semialdehyde synthase)
- HP (haptoglobin)
- SPINK5 (serine peptidase inhibitor Kazal type 5)
- CGN (cingulin)
- CTH (cystathionine gamma-lyase)
- CTNS (cystinosin, lysosomal cystine transporter)
- SIT1 (signaling threshold regulating transmembrane adaptor 1)
- HNF1A (HNF1 homeobox A)
- DGUOK (deoxyguanosine kinase)
- MAL (mal, T cell differentiation protein (MAL blood group))
- LRP2 (LDL receptor related protein 2)
- CYP24A1 (cytochrome P450 family 24 subfamily A member 1)
- SLC10A2 (solute carrier family 10 member 2)
- HBA1 (hemoglobin subunit alpha 1)
- SLC7A9 (solute carrier family 7 member 9)
- SLC7A8 (solute carrier family 7 member 8)
- VPS33B (VPS33B late endosome and lysosome associated)
- LAT (linker for activation of T cells)
- TNF (tumor necrosis factor)
- PRKN (parkin RBR E3 ubiquitin protein ligase)
- PEX19 (peroxisomal biogenesis factor 19)
- IRF3 (interferon regulatory factor 3)
- SLC5A2 (solute carrier family 5 member 2)
- ITCH (itchy E3 ubiquitin protein ligase)
- ABCB6 (ATP binding cassette subfamily B member 6 (LAN blood group))
- B2M (beta-2-microglobulin)
- XPR1 (xenotropic and polytropic retrovirus receptor 1)
- SLC3A2 (solute carrier family 3 member 2)
- GAL (galanin and GMAP prepropeptide)
- PIP (prolactin induced protein)
- BCS1L (BCS1 ubiquinol-cytochrome c reductase complex chaperone)
- VIT (vitrin)
- SLC1A3 (solute carrier family 1 member 3)
- SLC7A6 (solute carrier family 7 member 6)
- POMC (proopiomelanocortin)
- DTNB (dystrobrevin beta)
- FRY (FRY microtubule binding protein)
- SSB (small RNA binding exonuclease protection factor La)
- SGK1 (serum/glucocorticoid regulated kinase 1)
- SLC17A1 (solute carrier family 17 member 1)
- POLE (DNA polymerase epsilon, catalytic subunit)
- TLR2 (toll like receptor 2)
- BTK (Bruton tyrosine kinase)
- SLC3A1 (solute carrier family 3 member 1)
- SLC7A7 (solute carrier family 7 member 7)
- CLCN5 (Cl-/H+ antiporter 5)
- SLC5A1 (solute carrier family 5 member 1)
- HNF1B (HNF1 homeobox B)
- ATP7A (ATPase copper transporting alpha)
- PALM (paralemmin)
- SLC6A20 (solute carrier family 6 member 20)
- CFP (complement factor properdin)
- SLC16A10 (solute carrier family 16 member 10)
- ACE2 (angiotensin converting enzyme 2)
- ARC (activity regulated cytoskeleton associated protein)
- SLC31A1 (solute carrier family 31 member 1)
- HEPH (hephaestin)
- C3 (complement C3)
- GPT (glutamic--pyruvic transaminase)
- CASP3 (caspase 3)
- GALE (UDP-galactose-4-epimerase)
- AAAS (aladin WD repeat nucleoporin)
- PKHD1 (PKHD1 ciliary IPT domain containing fibrocystin/polyductin)
- SLC2A2 (solute carrier family 2 member 2)
- CBS (cystathionine beta-synthase)
- TLR4 (toll like receptor 4)
- ERG (ETS transcription factor ERG)
- OCRL (OCRL inositol polyphosphate-5-phosphatase)
- SRI (sorcin)
- PTH (parathyroid hormone)
- LAT2 (linker for activation of T cells family member 2)
- MTOR (mechanistic target of rapamycin kinase)
- SLC7A5 (solute carrier family 7 member 5)
- SGK3 (serum/glucocorticoid regulated kinase family member 3)
